protein localization to nuclear inner membrane
Gallus gallus, Gene Ontology annotations

A process in which a protein is transported to, or maintained in, a location within the nuclear inner membrane.

Identifier: GO:0036228
Parent terms: is a protein localization to membrane; is a protein localization to nuclear envelope
Aspect: biological process
Evidence codes: IBA biological aspect of ancestor

Genes annotated directly (1):
- NUP155 (nucleoporin 155): involved in, IBA
